Rap protein signal transduction
Homo sapiens, Gene Ontology annotations

An intracellular signaling cassette in which a small monomeric GTPase of the Rap subfamily relays a signal.

Identifier: GO:0032486
Parent terms: is a small GTPase-mediated signal transduction
Aspect: biological process
Evidence codes: IBA biological aspect of ancestor; IEA electronic annotation; IEP expression pattern; IMP mutant phenotype; ISS sequence or structural similarity

Genes annotated directly (11):
- PLK2 (polo like kinase 2): involved in, ISS
- RAP1A (RAP1A, member of RAS oncogene family): involved in, IMP PMID:21840392; IEA; IBA
- RAP1B (RAP1B, member of RAS oncogene family): involved in, IMP PMID:21840392; IEA; IBA
- RAP1BL (RAP1B like (pseudogene)): involved in, IEA; IBA
- RAP2A (RAP2A, member of RAS oncogene family): involved in, IEA; ISS; IBA
- RAP2B (RAP2B, member of RAS oncogene family): involved in, IEA; ISS; IBA
- RAP2C (RAP2C, member of RAS oncogene family): involved in, IEA; ISS; IBA
- RAPGEF1 (Rap guanine nucleotide exchange factor 1): involved in, IMP PMID:21840392; IBA
- RAPGEF2 (Rap guanine nucleotide exchange factor 2): involved in, IMP PMID:21840392; IBA
- RAPGEF3 (Rap guanine nucleotide exchange factor 3): involved in, IMP PMID:21840392; IBA
- SGSM3 (small G protein signaling modulator 3): involved in, IEP PMID:17509819

Genes annotated directly: involved in, IBA (4):
RAPGEF4 RAPGEF5 RAPGEF6 RAPGEFL1
